Organism: Xenopus tropicalis
Source: Gene Ontology annotations
Aspect: biological process
Evidence codes: IBA biological aspect of ancestor; IEA electronic annotation

Genes annotated directly: acts upstream of or within, IEA (17):
- tecta (tectorin alpha gene 1)
- epdr1 (ependymin related 1)
- LOC100485083 (mucin-4-like)
- LOC108645188 (putative GPI-anchored protein pfl2)
- LOC101731739 (cell wall protein DAN4)
- nid1 (nidogen 1)
- muc4.2 (mucin 4 gene 2)
- LOC105945759 (sushi, nidogen and EGF-like domain-containing protein 1)
- LOC100498542 (alpha-tectorin-like)
- sned1 (sushi, nidogen and EGF-like domains 1)
- nid2 (nidogen 2)
- muc4l.2 (mucin 4 like gene 2)
- LOC108647602 (mucin-4-like)
- bcl2l11 (BCL2 like 11)
- muc4 (mucin 4, cell surface associated)
- lims1 (LIM-type zinc finger domains 1)
- LOC100485319 (mucin-4)

Genes annotated directly: involved in, IBA (46):
itga5, itgad, itga9, itga1, itga4, itgb7, itga6, cspg4b, itga3, itgb1, vtn, itgb5, itga2b, itgb6, cd34, itgav, otoa, itga10, frem1, itgb3, itga7, itgae, fermt1, strc, LOC101733470,
fras1, itgal, ilk, itga11, fermt3, frem1l, itgbl1, LOC101735096, itga8, itgb4, itgb2, frem2, msln, frem3, itga2, fermt2, LOC100491937, hpse, fn1, LOC116407803, cspg4

Further genes annotated to more specific terms (2):
coro2b, vwa2

GO term: cell-matrix adhesion
The binding of a cell to the extracellular matrix via adhesion molecules.
Identifier: GO:0007160
Parent terms: is a cell-substrate adhesion
Child terms with annotated genes: calcium-independent cell-matrix adhesion (1); focal adhesion assembly (1)
